Relations of Homo sapiens GALNT7 in curated interaction databases, through Pathway Commons

GALNT7 interacts with ADPGK (IntAct/BioGRID) [PMID 28514442, 33961781]; ANTXR1 (IntAct/BioGRID) [PMID 26186194, 28514442]; ART3 (BioGRID) [PMID 26186194]; ATP1B3 (BioGRID) [PMID 26186194]; B3GNT2 (IntAct/BioGRID) [PMID 26186194, 28514442]; B3GNT3 (BioGRID) [PMID 26186194]; BAGE2 (BioGRID) [PMID 33961781]; CCL3 (BioGRID) [PMID 33961781]; CEACAM8 (BioGRID) [PMID 33961781]; CLEC12B (BioGRID) [PMID 33961781]; CLTCL1 (IntAct/BioGRID) [PMID 28514442, 33961781]; CSPG5 (BioGRID) [PMID 33961781]; DEFA5 (IntAct/BioGRID) [PMID 28514442]; DKKL1 (IntAct/BioGRID) [PMID 28514442]; DNASE2B (BioGRID) [PMID 26186194]; ECEL1 (BioGRID) [PMID 33961781]; EMC4 (BioGRID) [PMID 27342126]; GAA (IntAct/BioGRID) [PMID 28514442]; GALNT12 (IntAct/BioGRID) [PMID 28514442, 33961781]; GALNT4 (IntAct/BioGRID) [PMID 28514442, 33961781]; GOLPH3 (BioGRID) [PMID 34473204]; GOLPH3L (BioGRID) [PMID 34473204]; GPIHBP1 (BioGRID) [PMID 33961781]; HLA-C (BioGRID) [PMID 33961781]; HLA-DQA1 (BioGRID) [PMID 33961781].
GALNT7 interacts with HNRNPL (BioGRID) [PMID 28611215]; HPN (BioGRID) [PMID 33961781]; KCNIP1 (BioGRID) [PMID 33961781]; KLRC1 (BioGRID) [PMID 33961781]; LMBR1L (BioGRID) [PMID 31073040]; MAN2A2 (IntAct/BioGRID) [PMID 28514442, 33961781]; MAPK6 (IntAct/BioGRID) [PMID 21988832]; MME (IntAct/BioGRID) [PMID 28514442]; MPPE1 (IntAct/BioGRID) [PMID 28514442]; NCEH1 (IntAct/BioGRID) [PMID 28514442, 33961781]; NPC1 (BioGRID) [PMID 33144569]; PDGFRA (BioGRID) [PMID 33961781]; PLTP (IntAct/BioGRID) [PMID 26186194, 28514442]; PTCH1 (BioGRID) [PMID 26186194]; REEP5 (IntAct/BioGRID) [PMID 28514442, 33961781]; REEP6 (BioGRID) [PMID 33961781]; RMND1 (IntAct/BioGRID) [PMID 28514442]; RNF4 (BioGRID) [PMID 29180619]; SCGB2A2 (BioGRID) [PMID 33961781]; SIAE (BioGRID) [PMID 26186194]; SLC3A2 (BioGRID) [PMID 33961781]; SLC9A1 (IntAct/BioGRID) [PMID 28514442, 33961781]; ST14 (BioGRID) [PMID 33961781]; TAFAZZIN (BioGRID) [PMID 26186194]; TCTN2 (IntAct/BioGRID) [PMID 28514442, 33961781].
GALNT7 interacts with TGOLN2 (BioGRID) [PMID 35696571]; TMEM106B (BioGRID) [PMID 33545068]; TMPRSS13 (BioGRID) [PMID 33961781]; TNFSF11 (BioGRID) [PMID 26186194]; TRIM67 (BioGRID) [PMID 36215168].